Organism: Macaca mulatta
Source: Gene Ontology annotations
Aspect: biological process
Evidence codes: IEA electronic annotation

Genes annotated directly (1):
- SLC44A4 (solute carrier family 44 member 4): involved in, IEA

GO term: acetylcholine secretion
The regulated release of acetylcholine by a cell.
Identifier: GO:0061526
Parent terms: is a acetylcholine transport; is a signal release
